# Roundabout signaling pathway (GO:0035385)

Organism: Drosophila melanogaster
Source: FlyEnrichr library GO Biological Process GeneRIF
Set type: genes linked to the term through PubMed papers that mention both

Genes (17):
Atg16, NetA, comm, robo3, hop, Mp, mmy, robo1, Dscam1, Nrx-IV, Sdc, sli, scb, mys, Lrt, fra, robo2
